Organism: Xenopus laevis
Source: Alliance of Genome Resources disease annotations
Evidence codes: IEA electronic annotation

Associated genes (2):
- tlk2.L (tousled like kinase 2 L homeolog): implicated via orthology, IEA based on TLK2 (Hsa)
- tlk2.S (tousled like kinase 2 S homeolog): implicated via orthology, IEA based on TLK2 (Hsa)

Disease: autosomal dominant intellectual developmental disorder 57
An autosomal dominant intellectual developmental disorder that has material basis in heterozygous mutation in the TLK2 gene on chromosome 17q23.
Identifier: DOID:0061031
Synonyms: autosomal dominant mental retardation 57; INTELLECTUAL DISABILITY, AUTOSOMAL DOMINANT 57; MRD57
Parent terms: is a autosomal dominant intellectual developmental disorder
